Organism: Mus musculus
Source: Enrichr library MGI Mammalian Phenotype Level 4 2024
Set type: genes associated with a phenotype
Resource: http://www.informatics.jax.org/

Genes (37):
- Atm (ataxia telangiectasia mutated)
- Batf (basic leucine zipper transcription factor, ATF-like)
- Bhlhe40 (basic helix-loop-helix family, member e40)
- Cd1d1 (CD1d1 antigen)
- Cd83 (CD83 antigen)
- Cd8a (CD8 subunit alpha)
- Ciita (class II transactivator)
- Cish (cytokine inducible SH2-containing protein)
- Clec4n (C-type lectin domain family 4, member n)
- Ctsl (cathepsin L)
- Dock2 (dedicator of cyto-kinesis 2)
- Dock8 (dedicator of cytokinesis 8)
- Elf4 (E74 like ETS transcription factor 4)
- Il21r (interleukin 21 receptor)
- Il27 (interleukin 27)
- Jak3 (Janus kinase 3)
- Lck (lck proto-oncogene, Src family tyrosine kinase)
- Lmbr1l (limb region 1 like)
- Nckap1l (NCK associated protein 1 like)
- Nfkb2 (nuclear factor of kappa light polypeptide gene enhancer in B cells 2, p49/p100)
- Prkdc (protein kinase, DNA activated, catalytic polypeptide)
- Ptprc (protein tyrosine phosphatase receptor type C)
- Rasgrp1 (RAS guanyl releasing protein 1)
- Rel (Rel proto-oncogene, NFKB subunit)
- Rftn1 (raftlin lipid raft linker 1)
- Sash3 (SAM and SH3 domain containing 3)
- Smad3 (SMAD family member 3)
- Stat1 (signal transducer and activator of transcription 1)
- Stat4 (signal transducer and activator of transcription 4)
- Stat6 (signal transducer and activator of transcription 6)
- Stk4 (serine/threonine kinase 4)
- Tbx21 (T-box 21)
- Themis (thymocyte selection associated)
- Tox (thymocyte selection-associated high mobility group box)
- Vav1 (vav guanine nucleotide exchange factor 1)
- Zbtb7b (zinc finger and BTB domain containing 7B)
- Zfp335 (zinc finger protein 335)

Gene list: Abnormal CD4-positive T Cell Differentiation MP:0008076
